PMC6446989 F2
Homo sapiens, Enrichr library PFOCR Pathways 2023

Study: PMC6446989
Set type: genes read from a pathway figure of a published paper
Resource: https://pfocr.wikipathways.org/

Genes (14):
- APC (APC regulator of Wnt signaling pathway)
- BRAF (B-Raf proto-oncogene, serine/threonine kinase)
- EGF (epidermal growth factor)
- EGFR (epidermal growth factor receptor)
- ERAS (ES cell expressed Ras)
- FGFR2 (fibroblast growth factor receptor 2)
- MMUT (methylmalonyl-CoA mutase)
- MTOR (mechanistic target of rapamycin kinase)
- NOTCH1 (notch receptor 1)
- NOTCH2 (notch receptor 2)
- NOTCH3 (notch receptor 3)
- NOTCH4 (notch receptor 4)
- OMP (olfactory marker protein)
- TET2 (tet methylcytosine dioxygenase 2)
